Gene set: Follicular Helper (Tfh) T cell:Salivary Gland
Species: Homo sapiens
Database: Enrichr library CellMarker Augmented 2021
Set type: marker genes of a cell type
Resource: http://biocc.hrbmu.edu.cn/CellMarker/

Genes (99):
- BCL6 (BCL6 transcription repressor)
- BIN2 (bridging integrator 2)
- CD2 (CD2 molecule)
- CD247 (CD247 molecule)
- CD28 (CD28 molecule)
- CD3D (CD3 delta subunit of T-cell receptor complex)
- CD3E (CD3 epsilon subunit of T-cell receptor complex)
- CD3G (CD3 gamma subunit of T-cell receptor complex)
- CD40LG (CD40 ligand)
- CD48 (CD48 molecule)
- CD5 (CD5 molecule)
- CD6 (CD6 molecule)
- CD7 (CD7 molecule)
- CD8B (CD8 subunit beta)
- CD96 (CD96 molecule)
- CST7 (cystatin F)
- CTLA4 (cytotoxic T-lymphocyte associated protein 4)
- CTSW (cathepsin W)
- DPEP2 (dipeptidase 2)
- FASLG (Fas ligand)
- GBP5 (guanylate binding protein 5)
- GIMAP1 (GTPase, IMAP family member 1)
- GIMAP4 (GTPase, IMAP family member 4)
- GIMAP5 (GTPase, IMAP family member 5)
- GIMAP7 (GTPase, IMAP family member 7)
- GNLY (granulysin)
- GPR171 (G protein-coupled receptor 171)
- GPR174 (G protein-coupled receptor 174)
- GRAP2 (GRB2 related adaptor protein 2)
- GZMA (granzyme A)
- GZMB (granzyme B)
- GZMH (granzyme H)
- GZMK (granzyme K)
- GZMM (granzyme M)
- ICOS (inducible T cell costimulator)
- IL16 (interleukin 16)
- IL18RAP (interleukin 18 receptor accessory protein)
- IL2RG (interleukin 2 receptor subunit gamma)
- ITGAL (integrin subunit alpha L)
- ITK (IL2 inducible T cell kinase)
- JAML (junction adhesion molecule like)
- KLRB1 (killer cell lectin like receptor B1)
- LCK (LCK proto-oncogene, Src family tyrosine kinase)
- NKG7 (natural killer cell granule protein 7)
- P2RY10 (P2Y receptor family member 10)
- PRF1 (perforin 1)
- PTPRC (protein tyrosine phosphatase receptor type C)
- PYHIN1 (pyrin and HIN domain family member 1)
- SCML4 (Scm polycomb group protein like 4)
- SELL (selectin L)
- SH2D1A (SH2 domain containing 1A)
- SIRPG (signal regulatory protein gamma)
- SLA (Src like adaptor)
- SLAMF6 (SLAM family member 6)
- TAGAP (T cell activation RhoGTPase activating protein)
- THEMIS (thymocyte selection associated)
- TIGIT (T cell immunoreceptor with Ig and ITIM domains)
- TNFSF8 (TNF superfamily member 8)
- TRAC (T cell receptor alpha constant)
- TRAF3IP3 (TRAF3 interacting protein 3)
- TRAT1 (T cell receptor associated transmembrane adaptor 1)
- TRAV12-1 (T cell receptor alpha variable 12-1)
- TRAV12-2 (T cell receptor alpha variable 12-2)
- TRAV12-3 (T cell receptor alpha variable 12-3)
- TRAV13-1 (T cell receptor alpha variable 13-1)
- TRAV13-2 (T cell receptor alpha variable 13-2)
- TRAV14DV4 (T cell receptor alpha variable 14/delta variable 4)
- TRAV17 (T cell receptor alpha variable 17)
- TRAV19 (T cell receptor alpha variable 19)
- TRAV21 (T cell receptor alpha variable 21)
- TRAV26-1 (T cell receptor alpha variable 26-1)
- TRAV29DV5 (T cell receptor alpha variable 29/delta variable 5)
- TRAV4 (T cell receptor alpha variable 4)
- TRAV8-2 (T cell receptor alpha variable 8-2)
- TRAV8-4 (T cell receptor alpha variable 8-4)
- TRAV8-6 (T cell receptor alpha variable 8-6)
- TRAV9-2 (T cell receptor alpha variable 9-2)
- TRBC1 (T cell receptor beta constant 1)
- TRBC2 (T cell receptor beta constant 2)
- TRBV18 (T cell receptor beta variable 18)
- TRBV19 (T cell receptor beta variable 19)
- TRBV2 (T cell receptor beta variable 2)
- TRBV20-1 (T cell receptor beta variable 20-1)
- TRBV29-1 (T cell receptor beta variable 29-1)
- TRBV3-1 (T cell receptor beta variable 3-1)
- TRBV4-1 (T cell receptor beta variable 4-1)
- TRBV5-1 (T cell receptor beta variable 5-1)
- TRBV5-4 (T cell receptor beta variable 5-4)
- TRBV6-1 (T cell receptor beta variable 6-1)
- TRBV6-2 (T cell receptor beta variable 6-2)
- TRBV6-5 (T cell receptor beta variable 6-5)
- TRBV7-2 (T cell receptor beta variable 7-2)
- TRBV7-9 (T cell receptor beta variable 7-9)
- TRBV9 (T cell receptor beta variable 9)
- TRGC2 (T cell receptor gamma constant 2)
- TRGV10 (T cell receptor gamma variable 10 (non-functional))
- UBASH3A (ubiquitin associated and SH3 domain containing A)
- ZAP70 (zeta chain of T cell receptor associated protein kinase 70)
- ZNF831 (zinc finger protein 831)
